Organism: Homo sapiens
Source: Gene Ontology annotations
Aspect: cellular component
Evidence codes: IDA direct assay; IEA electronic annotation; IMP mutant phenotype; ISS sequence or structural similarity; NAS non-traceable author statement; TAS traceable author statement

Genes annotated directly (12):
- ADD1 (adducin 1): located in, NAS PMID:29862265
- ADD2 (adducin 2): located in, NAS PMID:29862265
- ADD3 (adducin 3): located in, NAS PMID:29862265
- ANK1 (ankyrin 1): located in, IDA PMID:379653; IEA
- ANK3 (ankyrin 3): located in, ISS
- DMTN (dematin actin binding protein): located in, IDA PMID:22927433
- EPB41 (erythrocyte membrane protein band 4.1): located in, TAS PMID:3693401
- RHBG (Rh family B glycoprotein): located in, IMP PMID:18635543
- SPTA1 (spectrin alpha, erythrocytic 1): located in, IDA PMID:379653; IEA
- SPTB (spectrin beta, erythrocytic): located in, IDA PMID:379653; IEA
- SPTBN1 (spectrin beta, non-erythrocytic 1): located in, NAS PMID:17620337
- SPTBN4 (spectrin beta, non-erythrocytic 4): located in, ISS; IEA

Complexes and other annotated entities (2):
- Adducin complex, alpha-beta variant: located in, NAS PMID:29862265
- Adducin complex, alpha-gamma variant: located in, NAS PMID:29862265

Further genes annotated to more specific terms (1):
- SPTBN2 (spectrin beta, non-erythrocytic 2)

GO term: spectrin-associated cytoskeleton
The part of the cytoskeleton composed of spectrin, protein 4.1 and ankyrin. Spectrin-associated cytoskeleton is associated with the plasma membrane.
Identifier: GO:0014731
Parent terms: is a cytoskeleton
Child terms with annotated genes: postsynaptic spectrin-associated cytoskeleton (1)
